Gbx2 (gastrulation brain homeobox 2)
Mus musculus, TFLink, small-scale evidence

Targets (5):
- Lhx9 (LIM homeobox protein 9): inferred by curator [TRRUST]; PMID 29087512, 23136391
- Otx2 (orthodenticle homeobox 2): inferred by curator [TRRUST]; PMID 29087512, 11124114, 22566684
- Shh (sonic hedgehog signaling molecule): inferred by curator [TRRUST]; PMID 29087512, 19244520
- Robo1 (roundabout guidance receptor 1): inferred by curator [TRRUST]; PMID 29087512, 23136391
- Lmo3 (LIM domain only 3): inferred by curator [TRRUST]; PMID 29087512, 23136391
